glutaminyl-tRNAGln biosynthesis via transamidation
Saccharomyces cerevisiae S288C, Gene Ontology annotations

A tRNA aminoacylation process in which glutaminyl-tRNAGln is formed by a tRNA-dependent two-step pathway. In the first step a non-discriminating glutamyl-tRNAGlx synthetase generates the misacylated L-glutamyl-tRNAGln species, and in the second step it is amidated to the correctly charged L-glutaminyl-tRNAGln by a glutamyl-tRNAGln amidotransferase.

Identifier: GO:0070681
Parent terms: is a tRNA aminoacylation
Aspect: biological process
Evidence codes: IBA biological aspect of ancestor; IDA direct assay; IEA electronic annotation

Genes annotated directly (3):
- GTF1 (glutamyl-tRNA(Gln) amidotransferase subunit F): involved in, IDA PMID:19417106; IEA
- HER2 (glutamyl-tRNA(Gln) amidotransferase subunit HER2): involved in, IDA PMID:19417106; IBA; IEA
- PET112 (glutamyl-tRNA(Gln) amidotransferase subunit PET112): involved in, IDA PMID:19417106; IBA; IEA

Complexes and other annotated entities (1):
- Glutamyl-tRNA(Gln) amidotransferase complex: involved in, IDA PMID:19417106
